Set: THAP1
Organism: Homo sapiens
Source: Harmonizome dataset ENCODE Transcription Factor Targets (part 2 of 2)
Set type: transcription factor
Association: target gene-transcription factor associations by binding of transcription factor near transcription start site of gene
Measurement: transcription factor DNA-binding by ChIP-seq
THAP domain containing, apoptosis associated protein 1. The protein encoded by this gene contains a THAP domain, a conserved DNA-binding domain. This protein colocalizes with the apoptosis response protein PAWR/PAR-4 in promyelocytic leukemia (PML) nuclear bodies, and functions as a proapoptotic factor that links PAWR to PML nuclear bodies. Alternatively spliced transcript variants encoding distinct isoforms have been observed. [provided by RefSeq, Jul 2008] (NCBI Entrez Gene Database, 55145)
Link: http://www.ncbi.nlm.nih.gov/gene/55145

Genes, continued:
MLLT10 MLLT11 MLST8 MLYCD MMGT1 MMP15 MMP17 MMS19 MMUT MNAT1 MNMIP1 MNT MOB1A MOCS3 MOGS MOK MON1B MON2 MORC3 MORF4L1 MORN1 MORN4 MOSPD3 MPC1 MPC2
MPDU1 MPG MPHOSPH10 MPND MPP1 MPPE1 MPV17L2 MPZL1 MRM1 MRM3 MRNIP MRPL10 MRPL12 MRPL14 MRPL17 MRPL18 MRPL20 MRPL21 MRPL23 MRPL24 MRPL30 MRPL33 MRPL36 MRPL37 MRPL38
MRPL39 MRPL4 MRPL40 MRPL41 MRPL44 MRPL45 MRPL45P2 MRPL46 MRPL47 MRPL50 MRPL54 MRPL55 MRPL57 MRPL58 MRPL9 MRPS11 MRPS15 MRPS18A MRPS18C MRPS2 MRPS22 MRPS23 MRPS26 MRPS34 MRPS7
MRPS9 MRRF MSANTD4 MSH4 MSRA MSRB2 MST1 MST1P2 MTCH1 MTCH2 MTDH MTERF4 MTF1 MTFP1 MTFR1 MTFR1L MTFR2 MTG1 MTG2 MTHFD1L MTHFD2L MTHFR MTHFSD MTIF2 MTMR12
MTMR4 MTMR8 MTMR9 MTOR MTPN MTRR MTSS2 MTX1 MTX2 MUC1 MUTYH MVD MYB MYBL2 MYC MYCL MYDGF MYH10 MYL12A MYLIP MYLK-AS1 MYO19 MYO1D MYO9A MYOG
MYPOP MZF1 MZT2A MZT2B N4BP1 N4BP2 N4BP3 NAB2 NACA NACAD NACC1 NADK NAE1 NAGK NAGPA NAIF1 NALF1 NAMPT NAP1L1 NAPA NAPG NARF NARS1 NAT10 NAT9
NAXD NBEAL2 NBPF1 NBPF3 NBR1 NCAPG2 NCAPH2 NCBP1 NCBP2 NCDN NCLN NDC1 NDC80 NDOR1 NDRG1 NDST2 NDUFA13 NDUFA2 NDUFAB1 NDUFAF1 NDUFAF3 NDUFAF4 NDUFAF5 NDUFAF8 NDUFB1
NDUFB10 NDUFB2 NDUFB4 NDUFB5 NDUFB6 NDUFB8 NDUFB9 NDUFC2 NDUFC2-KCTD14 NDUFS3 NDUFS4 NDUFS5 NDUFS6 NDUFS7 NDUFS8 NDUFV1 NDUFV3 NEAT1 NECAB3 NECAP1 NECAP2 NEFH NEK1 NEK2 NEK8
NELFA NELFB NEU1 NEURL2 NEURL4 NFE2L1 NFE2L2 NFKBIB NFS1 NFX1 NFXL1 NFYA NFYC NGFR NGRN NHERF1 NIBAN1 NICN1 NIF3L1 NIP7 NIPA1 NIPA2 NIPAL3 NIPBL NIT1
NKAP NME1 NME1-NME2 NME2 NME3 NME4 NME6 NMNAT1 NMRAL1 NMT1 NNT NOA1 NOC2L NOC4L NOCT NOD1 NOL12 NOL6 NOL7 NOL8 NOL9 NOLC1 NOM1 NOP2 NOP53
NOS3 NOTUM NOXA1 NPAS4 NPHP4 NPL NPLOC4 NPRL3 NPTN NPW NR1D1 NR1D2 NR1H2 NR1H3 NR2C2 NR2C2AP NR2F6 NR4A2 NRDC NRF1 NRROS NRXN2 NSD2 NSD3 NSMCE2
NSUN2 NSUN4 NT5C3A NT5DC1 NT5DC2 NTHL1 NUB1 NUBP1 NUBP2 NUCB2 NUCKS1 NUCLEOLIN NUDC NUDCD1 NUDCD3 NUDT16 NUDT18 NUDT2 NUDT22 NUDT3 NUDT5 NUF2 NUFIP2 NUP107 NUP133
NUP153 NUP155 NUP160 NUP188 NUP214 NUP35 NUP42 NUP50 NUP54 NUP98 NUTF2 NXF1 NYAP1 OARD1 OAZ3 OCIAD1 ODAD1 ODAD4 ODC1 ODF2 ODR4 OFD1 OGDH OGDHL OGFOD3
OGFR OGT OLFM2 OPA1 OPLAH ORAI2 ORC1 ORC4 ORC5 ORC6 ORMDL2 OS9 OSBP OSBPL11 OSBPL3 OSBPL7 OSBPL8 OSGEP OSGIN1 OST4 OSTM1 OTUB1 OTUD3 OTUD4 OTULIN
OXA1L OXCT1 OXLD1 OXNAD1 OXSR1 OXTR P2RX6 P2RX6P P2RY1 P3H1 P4HA1 P4HA2 P4HB PA2G4 PABPC1 PABPC1L PABPC4 PABPN1 PACC1 PACRG PACSIN3 PAGR1 PAIP1 PAK1IP1 PALB2
PAN2 PANK2 PANK3 PAPSS1 PAQR3 PARD6B PARK7 PARL PARP12 PARP16 PARP3 PARP6 PARS2 PAXBP1-AS1 PAXIP1 PBRM1 PCBD1 PCBD2 PCDH9 PCED1A PCGF1 PCGF6 PCID2 PCMT1 PCNA-AS1
PCNT PCNX2 PCNX3 PCOTH PCSK4 PCYOX1 PCYT2 PDAP1 PDCD10 PDCD2 PDCD5 PDCD6 PDCD6IP PDCL3 PDE4A PDE4DIP PDE7A PDE8A PDF PDIA4 PDIK1L PDLIM5 PDPR PDS5A PDSS1
PDXDC1 PDXP PEDS1 PEDS1-UBE2V1 PEF1 PEPD PER3 PERP PET100 PET117 PEX1 PEX10 PEX11G PEX12 PEX14 PEX16 PEX3 PEX6 PEX7 PFDN2 PFKL PFKM PGAM5 PGAP2 PGAP6
PGBD4 PGD PGLS PGP PHAF1 PHAX PHB2 PHC3 PHF12 PHF19 PHF21A PHF5A PHF6 PHF7 PHKB PHLDB3 PHLPP1 PHOSPHO2 PHOSPHO2-KLHL23 PHPT1 PI4KA PIAS2 PIAS3 PIAS4 PICALM
PICK1 PIDD1 PIERCE1 PIEZO1 PIGA PIGC PIGF PIGG PIGK PIGO PIGP PIGQ PIGU PIGV PIGW PIGX PIGZ PIH1D1 PIK3C3 PIK3CA PIK3R3 PIKFYVE PIM1 PIN1 PINK1
PIP4K2C PIP4P1 PITPNC1 PITPNM1 PJVK PKD2L2 PKIG PKN2 PKN3 PKP3 PKP4 PLA2G15 PLA2G6 PLAA PLAGL2 PLBD2 PLCB3 PLCG2 PLD3 PLEKHA1 PLEKHA3 PLEKHA8 PLEKHG4 PLEKHJ1 PLEKHM2
PLEKHN1 PLGRKT PLIN3 PLIN5 PLK1 PLOD3 PLPBP PLXNB3 PMAIP1 PMF1 PMF1-BGLAP PMM2 PMS2P3 PMVK PNISR PNKP PNMA8A PNPLA2 PNPLA7 PNRC2 PODNL1 PODXL POFUT1 POFUT4 POLD1
POLDIP2 POLDIP3 POLE POLE2 POLE3 POLG POLH POLI POLR1A POLR1B POLR1D POLR2B POLR2C POLR2I POLR2L POLR2M POLR3A POLR3B POLR3C POLR3D POLR3E POLR3G POLR3K POLRMT POM121C
POMK POMP POMT1 POMT2 POP7 POR POU2F1 PPA2 PPARD PPDPF PPFIA1 PPFIBP2 PPIA PPIF PPIG PPIL1 PPIL2 PPIL3 PPIL4 PPIL6 PPM1B PPM1F PPM1G PPME1 PPOX
PPP1CA PPP1CB PPP1CC PPP1R12B PPP1R12C PPP1R14B PPP1R15B PPP1R27 PPP1R3E PPP1R8 PPP2CA PPP2R1A PPP2R3B PPP2R3C PPP2R5A PPP2R5E PPP3CB PPP6R1 PPP6R3 PPRC1 PPT1 PRADC1 PRAME PRC1 PRCC
PRDM4 PRDX1 PRDX2 PRDX5 PRDX6 PREB PRELID1 PREPL PRIM1 PRKAA1 PRKAB1 PRKACA PRKAG1 PRKAR1A PRKAR1B PRKAR2B PRKCQ PRKN PRKRA PRKRIP1 PRMT2 PRMT3 PRMT5 PRMT7 PROB1
PROCA1 PRORP PRORSD1P PROSER2 PROSER3 PRPF38A PRPF38B PRPF40B PRPF6 PRPSAP1 PRR14 PRR29 PRRC2C PRSS27 PRXL2B PSAT1 PSCA PSKH1 PSMA4 PSMA5 PSMA6 PSMA7 PSMB1 PSMB2 PSMB3
PSMB5 PSMB7 PSMC3 PSMC4 PSMD10 PSMD14 PSMD3 PSMD5 PSMD6 PSMD8 PSME3 PSMF1 PSMG1 PSMG3 PSTPIP2 PTBP1 PTBP3 PTCD1 PTCD3 PTDSS2 PTEN PTER PTGDS PTGES3 PTK2B
PTMS PTOV1 PTPDC1 PTPN11 PTPN2 PTPN23 PTPN4 PTPRU PTRH1 PTRHD1 PTTG1IP PUF60 PUM1 PURA PURB PUS7 PUS7L PUSL1 PWP1 PXMP2 PXT1 PYCR2 PYDC1 PYGO2 QKI
QPCTL QRFP QRSL1 QSOX1 QSOX2 QTGAL QTRT1 QTRT2 RAB10 RAB11A RAB11B RAB11FIP2 RAB14 RAB18 RAB19 RAB1A RAB23 RAB24 RAB30 RAB31 RAB32 RAB36 RAB3A RAB40C RAB4B
RAB4B-EGLN2 RAB5B RAB6A RABGAP1L RABL2B RACGAP1 RAD1 RAD17 RAD23A RAD50 RAD51C RAD54L RAD9A RADIL RAE1 RAF1 RALB RALBP1 RALGAPB RALGDS RAN RANBP1 RANBP10 RANBP2 RANBP3
RAP1B RAP2B RAPGEF3 RASIP1 RAVER1 RB1CC1 RBAK RBAK-RBAKDN RBBP4 RBBP5 RBBP6 RBCK1 RBFA RBFOX2 RBM12 RBM15 RBM15B RBM17 RBM18 RBM19 RBM27 RBM28 RBM33 RBM34 RBM39
RBM45 RBM48 RBM7 RBMXL1 RBSN RC3H2 RCAN1 RCBTB1 RCC1 RCC1L RCCD1 RCE1 RCN3 RCOR1 RCOR2 RCOR3 RCSD1 RDX RECQL5 REEP6 RELA REPIN1 RER1 REST RETREG2
RETREG3 REV1 REX1BD REXO4 RFC1 RFC2 RFC4 RFC5 RFFL RFT1 RFWD3 RFX1 RFX2 RFXANK RGL1 RGL2 RGP1 RGS2 RGS5 RGS9BP RHBDD2 RHNO1 RHOBTB3 RHOG RHOT2
RHPN1 RHPN1-AS1 RIC8A RIC8B RIF1 RILP RIMOC1 RINT1 RIOK3 RITA1 RLF RMC1 RMND1 RMRP RNASE4 RNASEH2C RNASEK RNASEK-C17orf49 RND2 RNF11 RNF111 RNF115 RNF121 RNF123 RNF125
RNF126 RNF138 RNF139 RNF141 RNF151 RNF166 RNF168 RNF170 RNF20 RNF24 RNF25 RNF32 RNF32-DT RNF34 RNF44 RNF6 RNF7 RNH1 RNMT RNPEP RNPS1 RNU11 RNU12 RNU4ATAC RNU6ATAC
RO60 ROCK1P1 ROM1 ROMO1 ROPN1L ROR2 RPA1 RPA2 RPAP2 RPF2 RPL10A RPL11 RPL12 RPL13A RPL13AP5 RPL14 RPL18 RPL18A RPL23 RPL23AP53 RPL26L1 RPL27 RPL29 RPL32 RPL32P3
RPL35 RPL36 RPL37 RPL39 RPL39L RPL41 RPL6 RPL7L1 RPL8 RPLP0 RPLP1 RPLP2 RPP14 RPP25 RPP40 RPRD1B RPS11 RPS12 RPS13 RPS14 RPS15A RPS17 RPS19 RPS19BP1 RPS2
RPS20 RPS21 RPS25 RPS26 RPS27L RPS29 RPS3A RPS5 RPS6KA4 RPS6KB1 RPS6KC1 RPS7 RPS8 RPTOR RPUSD1 RPUSD4 RRAGC RRAS RRBP1 RRM1 RRM2 RRM2B RRP1 RRP12 RRP15
RRP1B RRP36 RRP8 RRP9 RSAD1 RSBN1 RSBN1L RSF1 RSL1D1 RSL24D1 RSPH1 RSPH14 RSPH3 RSRC1 RSU1 RTEL1 RTEL1-TNFRSF6B RTF1 RTF2 RTL10 RTL8A RTN4IP1 RTN4R RUFY1 RUFY2
RUNDC1 RUNDC3A RUSC1-AS1 RUSC2 RUVBL1 RUVBL2 RWDD1 RWDD3 RXYLT1 S100A13 S100A4 S100PBP SACK1D SACK1G SACM1L SAE1 SAFB SAFB2 SAMD10 SAMD4B SAMD8 SAMHD1 SAMM50 SAP18 SAP30BP
SAPCD2 SAR1B SARNP SARS1 SART1 SART3 SASS6 SAXO6 SBDS SBDSP1 SCAF1 SCAF11 SCAF4 SCAF8 SCAMP4 SCAND1 SCAP SCFD1 SCFD2 SCLY SCMH1 SCML2 SCN9A SCNM1 SCNN1G
SCRIB SCRT1 SCYL3 SDCCAG8 SDE2 SDF2L1 SDF4 SDHAF1 SDHAF3 SDHAP2 SEC11A SEC13 SEC14L5 SEC16A SEC22B SEC23B SEC23IP SEC24A SEC24B SEC24B-AS1 SEC31A SECISBP2L SECTM1 SEH1L SELENOK
SELENOS SEM1 SEMA7A SENP1 SENP2 SENP5 SEPHS2 SEPT5-GP1BB SEPTIN5 SEPTIN7 SEPTIN7P9 SERAC1 SERF2-C15ORF63 SERINC5 SERP1 SERPINB9 SERPINI1 SESN2 SETD2 SETD3 SETD4 SETD5 SETD6 SETD9 SETDB1
SETMAR SEZ6L2 SF1 SF3A1 SF3A2 SF3A3 SF3B2 SF3B4 SF3B5 SFPQ SFSWAP SFT2D1 SFT2D3 SFXN1 SGK3 SGMS1 SGO1 SGPL1 SGSM3 SGTA SH2B2 SH2B3 SH2D4B SH3BGR SH3BGRL3
SH3GL1 SH3GLB1 SH3YL1 SHARPIN SHC1 SHF SHLD1 SHOC2 SHPK SHPRH SHROOM1 SIK1 SIK3 SIL1 SIPA1L3 SIRAL1 SIRAL2 SIRT1 SIRT2 SIRT5 SIRT6 SIRT7 SIVA1 SIX5 SKA1
SKA3 SKAP2 SKI SKIC8 SKIDA1 SKP1 SKP2 SLAIN2 SLBP SLC12A2 SLC12A4 SLC16A1 SLC16A13 SLC17A5 SLC1A4 SLC22A5 SLC25A1 SLC25A10 SLC25A13 SLC25A16 SLC25A19 SLC25A20 SLC25A22 SLC25A25 SLC25A3
SLC25A32 SLC25A33 SLC25A4 SLC25A40 SLC25A44 SLC25A46 SLC25A51 SLC25A53 SLC25A6 SLC26A2 SLC26A6 SLC27A4 SLC27A5 SLC29A1 SLC2A4RG SLC2A5 SLC30A1 SLC30A6 SLC30A8 SLC30A9 SLC31A2 SLC33A1 SLC33A2 SLC35A2 SLC35A3
SLC35A4 SLC35A5 SLC35B2 SLC35B4 SLC35C1 SLC35E1 SLC35E2A SLC35E2B SLC35E3 SLC35F5 SLC36A1 SLC37A3 SLC38A1 SLC38A10 SLC38A12 SLC38A2 SLC38A6 SLC38A7 SLC38A9 SLC39A1 SLC39A13 SLC39A14 SLC39A6 SLC39A9 SLC3A2
SLC44A1 SLC49A3 SLC49A4 SLC4A2 SLC52A2 SLC5A6 SLC61A1 SLC66A1 SLC66A3 SLC68A1 SLC6A6 SLC71A2 SLC7A5P2 SLC7A6 SLC7A6OS SLC9A1 SLC9A3-OT1 SLC9A8 SLF1 SLF2 SLMAP SLTM SLX4IP SLX9 SMAD5
SMAD6 SMARCA4 SMARCA5 SMARCAD1 SMARCC1 SMARCD1 SMARCE1 SMC4 SMCHD1 SMCR8 SMG5 SMG7 SMG7-AS1 SMIM11 SMIM13 SMIM14 SMIM15 SMIM29 SMIM3 SMPD2 SMPD4 SMURF2 SMYD3 SMYD4 SNAP25
SNAP29 SNAP47 SNAPC2 SNAPC4 SNAPC5 SNAPIN SND1 SNHG1 SNHG11 SNHG12 SNHG15 SNHG3 SNHG7 SNHG9 SNIP1 SNORA10 SNORA13 SNORA14B SNORA16A SNORA17A SNORA17B SNORA21 SNORA38 SNORA44 SNORA52
SNORA61 SNORA64 SNORA71D SNORA71E SNORA78 SNORA7A SNORA80B SNORA9 SNORD101 SNORD12B SNORD12C SNORD1C SNORD2 SNORD25 SNORD26 SNORD27 SNORD28 SNORD35B SNORD46 SNORD54 SNORD55 SNORD59A SNORD60 SNRNP25 SNRNP35
SNRNP70 SNRPB2 SNRPC SNRPD1 SNRPD2 SNRPD3 SNRPG SNUPN SNX11 SNX13 SNX16 SNX17 SNX18 SNX19 SNX27 SNX33 SNX5 SNX6 SNX8 SNX9 SOAT1 SOCS2 SOCS3 SOCS4 SOCS5
SOD1 SORBS1 SORT1 SP1 SP2 SP3 SP4 SP9 SPACA5 SPACA9 SPAG9 SPATA2L SPATA33 SPATA7 SPCS1 SPCS2 SPG21 SPHK1 SPHK2 SPMIP4 SPN SPNS1 SPPL3 SPRED1 SPRED2
SPRYD3 SPRYD4 SPSB2 SPSB3 SPTLC1 SPTLC2 SPTY2D1 SRA1 SRCAP SRD5A1 SREK1 SREK1IP1 SRFBP1 SRM SRP68 SRP72 SRP9 SRPK2 SRPRA SRRD SRRM1 SRRM2 SRRM3 SRRT SRSF10
SRSF11 SRSF2 SRSF4 SRSF6 SRSF8 SRSF9 SS18 SS18L1 SSB SSBP1 SSBP2 SSBP3 SSNA1 SSR1 SSR4 SSR4P1 SSU72 ST3GAL2 ST3GAL4 ST3GAL5 ST7 ST7-AS1 ST7-OT4 ST7L STAG1
STAM2 STARD10 STARD3 STARD4 STARD9 STIL STIP1 STK10 STK11 STK11IP STK17A STK36 STK38 STK39 STK4 STK40 STMN1 STMN3 STN1 STOM STOML1 STPG1 STRADB STRAP STRBP
STRIP1 STRIP2 STT3B STUB1 STX10 STX16 STX16-NPEPL1 STX18 STX1A STX4 STX5 STX6 STXBP2 STXBP3 STYXL1 SUCO SUGP1 SUGP2 SUMF1 SUMO2 SUMO3 SUPT20H SUPT3H SUPT4H1 SUPT5H
SUPV3L1 SURF6 SUV39H2 SVBP SWI5 SYN1 SYNGAP1 SYNGR2 SYNGR3 SYNGR4 SYNJ1 SYNJ2 SYNRG SYPL1 SYS1 SYS1-DBNDD2 SYT5 SZRD1 TAB3 TACC3 TACO1 TADA1 TADA3 TAF1A TAF1C
TAF3 TAF5L TAF8 TAF9 TAFAZZIN TAMM41 TANGO2 TAOK1 TAOK2 TAPBPL TAPT1 TARBP1 TARBP2 TARDBP TARS1 TARS3 TAS1R1 TATDN1 TATDN2 TAX1BP1 TBC1D13 TBC1D14 TBC1D17 TBC1D2 TBC1D20
TBC1D22A TBC1D22B TBC1D24 TBC1D4 TBC1D5 TBC1D7 TBCB TBCC TBCCD1 TBCD TBCK TBK1 TBL2 TBL3 TBP TBX1 TBX6 TBXAS1 TCAIM TCEA1 TCEANC TCEANC2 TCERG1 TCF15 TCIRG1
TCP1 TCTN1 TDG TDP1 TDRD7 TECPR1 TEDC1 TEFM TENT4A TENT5C TEPSIN TERF2 TES TEX14 TEX30 TFAP4 TFEB TFIP11 TGS1 THAP1 THAP12 THAP2 THAP3 THAP5 THAP7
THAP7-AS1 THAP8 THBS3 THEM4 THEM6 THOC1 THOC6 THOC7 THOP1 THRB THSD1P1 THUMPD1 THUMPD3 TIA1 TIGAR TIGD4 TIGD5 TIGD6 TIGD7 TIMM10B TIMM13 TIMM17A TIMM21 TIMM29 TIMM9
TIMMDC1 TINF2 TIPRL TJP1 TLCD1 TLCD4-RWDD3 TLE3 TLE6 TLK2 TLNRD1 TLR5 TM2D1 TM4SF19 TM4SF19-DYNLT2B TM7SF2 TM9SF1 TM9SF2 TM9SF4 TMA16 TMA7 TMBIM4 TMCC2 TMED1 TMED10 TMED4
TMED5 TMEM101 TMEM106B TMEM116 TMEM120B TMEM126B TMEM127 TMEM128 TMEM129 TMEM131 TMEM141 TMEM143 TMEM144 TMEM14B TMEM160 TMEM161B TMEM165 TMEM167A TMEM167B TMEM17 TMEM170A TMEM170B TMEM175 TMEM179B TMEM18
TMEM181 TMEM186 TMEM187 TMEM191A TMEM191B TMEM198B TMEM201 TMEM203 TMEM217 TMEM219 TMEM222 TMEM242 TMEM245 TMEM248 TMEM250 TMEM259 TMEM267 TMEM278 TMEM33 TMEM39B TMEM41A TMEM41B TMEM52 TMEM53 TMEM59
TMEM63B TMEM64 TMEM68 TMEM69 TMEM79 TMEM9 TMEM94 TMEM9B TMPO TMPPE TMUB2 TMX1 TMX3 TNFAIP1 TNFAIP3 TNKS TNNI3 TNPO1 TNPO2 TNPO3 TOB1 TOE1 TOLLIP TOM1 TOMM20
TOMM40 TOMM40L TOMM6 TONSL TOP1MT TOP3A TOP3B TOPORS TOR1A TOR1AIP1 TOR1B TOR2A TP53 TP53I3 TPD52L2 TPGS1 TPI1 TPI1P2 TPK1 TPPP TPR TPRG1L TPRKB TPRN TPST1
TPT1 TPTEP1 TRA2B TRADD TRAF2 TRAF4 TRAF6 TRAF7 TRAFD1 TRAK2 TRAPPC10 TRAPPC12 TRAPPC13 TRAPPC14 TRAPPC2 TRAPPC2L TRAPPC3 TRAPPC4 TRAPPC6A TRAPPC8 TRDMT1 TRIAP1 TRIB2 TRIM11 TRIM23
TRIM24 TRIM25 TRIM28 TRIM35 TRIM37 TRIM4 TRIM41 TRIM52 TRIM58 TRIM59 TRIM68 TRIM7 TRIM72 TRIP13 TRIP4 TRIP6 TRIR TRIT1 TRMO TRMT1 TRMT112 TRMT13 TRMT2A TRMT44 TRMT5
TRMT61B TRMU TRNAU1AP TRNT1 TRPC1 TRPM7 TRPT1 TRRAP TRUB2 TSC1 TSC2 TSC22D2 TSC22D4 TSEN34 TSEN54 TSG101 TSLIG1 TSLIG3A TSLIG3B TSN TSNAXIP1 TSPAN14 TSPAN17 TSPAN3 TSPAN4
TSPOAP1 TSPYL1 TSPYL4 TSR3 TSSC4 TSSK6 TSTD2 TTBK2 TTC12 TTC13 TTC16 TTC21A TTC23L TTC3 TTC31 TTC33 TTC4 TTC9B TTC9C TTI1 TTI2 TTLL11 TTPAL TUBA1B TUBB2A
TUBB4B TUBB6 TUBD1 TUBG1 TUBGCP3 TUBGCP6 TUFM TUT1 TUT4 TVP23B TXLNA TXNDC15 TXNDC9 TXNL4B TXNRD2 TYMS TYMSOS TYW1 TYW1B TYW2 TYW5 U2AF1 U2SURP UBA52 UBA6
UBAC1 UBAC2 UBAC2-AS1 UBAP2 UBAP2L UBC UBE2B UBE2D2 UBE2D3 UBE2D4 UBE2H UBE2J1 UBE2J2 UBE2L3 UBE2M UBE2Q1 UBE2S UBE2V1 UBE2V2 UBE3A UBE3C UBE4B UBFD1 UBIAD1 UBL7
UBN1 UBN2 UBOX5 UBP1 UBQLN1 UBQLN4 UBR3 UBR5 UBTD1 UBXN1 UBXN6 UCHL5 UFC1 UFD1 UFL1 UFM1 UGCG UHMK1 ULBP1 ULK4 UMPS UNC50 UNC5B UNKL UPF1
UPF2 UQCC1 UQCC3 UQCC5 UQCC6 UQCRFS1 UQCRH URB1 URB1-DT URB2 URGCP UROD USE1 USF1 USP10 USP14 USP16 USP19 USP20 USP21 USP24 USP28 USP30 USP31 USP32
USP33 USP36 USP40 USP42 USP47 USP48 USP5 USP6NL USP8 USP9X USPL1 UTP25 UTP3 UTP4 UTP6 UVRAG UVSSA VAC14 VAMP2 VAMP3 VAMP4 VANGL2 VAPA VAPB VASN
VCPIP1 VCPKMT VDAC2 VDAC3 VEZT VGF VHL VILL VIRMA VKORC1 VMA12 VMA21 VMA22 VPS11 VPS13A VPS13C VPS13D VPS16 VPS18 VPS25 VPS26A VPS26C VPS28 VPS33A VPS35
VPS35L VPS37A VPS37D VPS41 VPS4B VPS50 VPS72 VPS9D1 VRK2 VRK3 VSIG10L VTA1 VTRNA1-1 VTRNA1-2 VTRNA1-3 VWA8 WAC WASF2 WASHC2A WASHC2C WASHC4 WASHC5 WDHD1 WDPCP WDR1
WDR11 WDR13 WDR18 WDR20 WDR24 WDR27 WDR3 WDR36 WDR37 WDR4 WDR41 WDR43 WDR45B WDR47 WDR53 WDR54 WDR6 WDR62 WDR7 WDR70 WDR73 WDR74 WDR75 WDR76 WDR81
WDR82 WDR87 WDSUB1 WFDC3 WHAMM WHRN WIPI1 WNK1 WRAP53 WRNIP1 WSCD2 WTAP WWP2 XAB2 XBP1 XIAP XKR7 XKR9 XPO5 XPO6 XPOT XRCC1 XRCC4 XRCC6 XRN1
XRRA1 XXYLT1 XYLB YAE1 YAF2 YARS1 YARS2 YBX1 YDJC YIF1A YIPF2 YJU2B YKT6 YME1L1 YOD1 YPEL1 YRDC YTHDC2 YTHDF1 YTHDF2 YTHDF3 ZBED11 ZBED6 ZBTB11 ZBTB14
ZBTB16 ZBTB17 ZBTB2 ZBTB21 ZBTB26 ZBTB33 ZBTB34 ZBTB39 ZBTB40 ZBTB42 ZBTB45 ZBTB49 ZBTB7A ZC3H10 ZC3H11A ZC3H12A ZC3H13 ZC3H18 ZC3H3 ZC3H6 ZC3H7A ZC3H8 ZC3HC1 ZCCHC2 ZCCHC24
ZCCHC3 ZCCHC4 ZCCHC7 ZCCHC9 ZCWPW1 ZDHHC1 ZDHHC14 ZDHHC3 ZDHHC5 ZDHHC7 ZDHHC8 ZFAND2A ZFAND2B ZFAS1 ZFC3H1 ZFP30 ZFP36 ZFP91 ZFP91-CNTF ZFPL1 ZFR ZFYVE9 ZGPAT ZGRF1 ZHX1
ZHX1-C8orf76 ZKSCAN2 ZKSCAN8 ZMAT2 ZMAT3 ZMIZ1 ZMPSTE24 ZMYM2 ZMYM5 ZMYND19 ZNF10 ZNF12 ZNF140 ZNF143 ZNF160 ZNF175 ZNF180 ZNF181 ZNF182 ZNF184 ZNF189 ZNF197 ZNF2 ZNF200 ZNF205
ZNF212 ZNF213 ZNF219 ZNF226 ZNF23 ZNF24 ZNF248 ZNF250 ZNF251 ZNF252P ZNF252P-AS1 ZNF26 ZNF263 ZNF266 ZNF274 ZNF276 ZNF280B ZNF280D ZNF281 ZNF282 ZNF283 ZNF292 ZNF3 ZNF318 ZNF32
ZNF322 ZNF324 ZNF326 ZNF331 ZNF333 ZNF33A ZNF33B ZNF341 ZNF346 ZNF35 ZNF367 ZNF37A ZNF384 ZNF398 ZNF408 ZNF41 ZNF410 ZNF425 ZNF428 ZNF436 ZNF436-AS1 ZNF444 ZNF445 ZNF446 ZNF460
ZNF467 ZNF473 ZNF48 ZNF484 ZNF487 ZNF497 ZNF501 ZNF507 ZNF513 ZNF524 ZNF574 ZNF576 ZNF579 ZNF581 ZNF582 ZNF583 ZNF585A ZNF585B ZNF586 ZNF593 ZNF596 ZNF598 ZNF600 ZNF614 ZNF621
ZNF622 ZNF624 ZNF630 ZNF638 ZNF639 ZNF655 ZNF664 ZNF664-RFLNA ZNF665 ZNF678 ZNF684 ZNF687 ZNF688 ZNF689 ZNF692 ZNF695 ZNF70 ZNF703 ZNF706 ZNF714 ZNF721 ZNF74 ZNF740 ZNF746 ZNF747
ZNF75A ZNF764 ZNF767P ZNF768 ZNF77 ZNF770 ZNF775 ZNF777 ZNF778 ZNF785 ZNF786 ZNF787 ZNF789 ZNF79 ZNF792 ZNF793 ZNF8 ZNF800 ZNF81 ZNF815P ZNF821 ZNF837 ZNF84 ZNF843 ZNF846
ZNF862 ZNFX1 ZNHIT1 ZNHIT2 ZNRD2 ZNRF2P1 ZPR1 ZRSR2 ZSCAN2 ZSCAN20 ZSCAN22 ZSCAN25 ZSCAN31 ZSWIM4 ZSWIM8 ZXDC ZYX ZZEF1 ZZZ3
